# calcium-independent cell-matrix adhesion

Organism: Macaca mulatta
Source: Gene Ontology annotations
Aspect: biological process
Evidence codes: IBA biological aspect of ancestor

The binding of a cell to the extracellular matrix via adhesion molecules that do not require the presence of calcium for the interaction.

Genes annotated directly (1):
- VWA2 (von Willebrand factor A domain containing 2): involved in, IBA

Identifier: GO:0007161
Parent terms: is a cell-matrix adhesion
